Organism: Homo sapiens
Source: Enrichr library Rummagene transcription factors
Set type: gene sets mined from supplementary tables of open-access papers
Resource: https://rummagene.com/

Genes (123):
ABHD4 ADAM9 AJUBA ALPK2 AMOTL2 ANKRD1 ARHGEF10 ATXN7L1 AVPI1 BACH1 BASP1 BCL2 BICDL1 BMP7 BNC1 CALD1 CAVIN2 CCN1 CCN2 CCND1 CDC42EP1 CDH1 CLEC3A COL12A1 CPA4
CSNK2A1 CSNK2A3 CTSB CXADR CYFIP2 CYREN DAG1 DKK3 DRD1 DUSP5 EDNRB EPAS1 EPHA2 EXOC3L4 FAM180A FILIP1 FLNB FOXE1 GADD45B HEXB HOXA1 HSBP1L1 IER3 IGSF23 ITGA1
ITGB2 ITGBL1 KANK1 KAZN KLHL29 KRT80 KRT86 LATS2 LIF LIMS2 MAFF MAFK MARVELD3 MATN3 MB MBNL2 METRNL MSRB3 MTUS1 MYADM MYOF NNMT NXN OCLN OSMR
PARVA PDCD1LG2 PDGFA PIM1 PLAC1 PRKAG2 PRKCB PRKCE PSCA PTCH1 PTK2B PTPN21 RAI14 RASGRF1 RCAN1 RFK RFTN1 RHBDF1 RNF41 RRAS2 SAMD4A SEMA3B SERPINE1 SLC17A5 SLC2A14
SLC2A3 SLC35F6 SMOX SOCS3 SORL1 SPTAN1 STOM SYDE2 SYNPO TAX1BP3 TCHH TEAD1 TNFRSF12A TPM1 TXNRD1 UPP1 VGLL3 VXN WHAMM WNT5B WTIP ZNF185 ZNF469

Gene set: PMC8143797-elife-62857-fig4-data2.xlsx-YAP-TFE3 ChIP RNAseq merged-ENSEMBL TFE3
Study: PMC8143797
